# malignant pleural mesothelioma

Organism: Rattus norvegicus
Source: Alliance of Genome Resources disease annotations
Evidence codes: IEA electronic annotation

A pleural cancer that has material basis in mesothelium cells.

Associated genes (18):
- Bap1 (BRCA1 associated deubiquitinase 1): marker via orthology, IEA based on BAP1 (Hsa)
- Chrna7 (cholinergic receptor nicotinic alpha 7 subunit): implicated via orthology, IEA based on CHRNA7 (Hsa)
- Emx2 (empty spiracles homeobox 2): marker via orthology, IEA based on EMX2 (Hsa)
- Ezh2 (enhancer of zeste 2 polycomb repressive complex 2 subunit): marker via orthology, IEA based on EZH2 (Hsa)
- Fmr1 (fragile X messenger ribonucleoprotein 1): implicated via orthology, IEA based on Fmr1 (Dme)
- Fxr1 (FMR1 autosomal homolog 1): implicated via orthology, IEA based on Fmr1 (Dme)
- Fxr2 (FMR1 autosomal homolog 2): implicated via orthology, IEA based on Fmr1 (Dme)
- Il7r (interleukin 7 receptor): marker via orthology, IEA based on IL7R (Hsa)
- Kdm6a (lysine demethylase 6A): marker via orthology, IEA based on KDM6A (Hsa)
- Mir192 (microRNA 192): marker via orthology, IEA based on MIR192 (Hsa)
- Mir193a (microRNA 193a): marker via orthology, IEA based on MIR193A (Hsa)
- Mir200b (microRNA 200b): marker via orthology, IEA based on MIR200B (Hsa)
- Mlh1 (mutL homolog 1): marker via orthology, IEA based on MLH1 (Hsa)
- Ncoa2 (nuclear receptor coactivator 2): marker via orthology, IEA based on NCOA2 (Hsa)
- Nf2 (NF2, moesin-ezrin-radixin like (MERLIN) tumor suppressor): implicated via orthology, IEA based on NF2 (Hsa)
- Setd2 (SET domain containing 2, histone lysine methyltransferase): marker via orthology, IEA based on SETD2 (Hsa) | implicated via orthology, IEA based on SETD2 (Hsa)
- Slc7a5 (solute carrier family 7 member 5): marker via orthology, IEA based on SLC7A5 (Hsa)
- Smo (smoothened, frizzled class receptor): marker via orthology, IEA based on SMO (Hsa)

Identifier: DOID:7474
Synonyms: malignant mesothelioma of pleura
Parent terms: is a respiratory system cancer; is a malignant mesothelioma; is a pleural cancer
